Organism: Homo sapiens
Source: ChEA3 tissue library, endocrine glands
Content: genes co-expressed with the factor in samples of this tissue

Co-expressed genes (300):
ZBTB44 GOLGA3 PCDHGA9 AC007325.1 PRSS36 UBE4B SNX18P14 ZCCHC24 AAK1 CDK13 PHF3 AKT3 TBC1D16 AGAP1 MAVS PRMT3 ZBTB41 FGD6 CTD-2192J16.20 PRPF8 RPS3P7 S100PBP PRDX3P4 PPARA OSBPL5
CCSER2 NACC2 NOTO UBE2Q2 CPEB3 HERC2 RP11-47G11.2 PTPRS RP11-231C18.3 GLCE FEM1B RP11-956A19.1 ZXDC SPEN SFMBT2 CHST4 THAP11 RP11-349G13.1 HMGB3P9 ADCY1 RP11-709A23.2 LRP1 CRTC3 GPRASP3P1 FAM193A
SYNE3 RTP3 GLIS3 KLF13 ZNF516 TEX9 TMEM87B MSL2 FER KLHL32 THAP12P7 PARD6G CTD-2381F24.1 GLI3 DNAJC14 SHLD2P1 RP11-411G7.2 ALG3P1 VPS13A ZYG11B DNAH5 SNTB2 ADGRA3 C14orf132 HMGB1P21
PDXK RPL13 RP11-934B9.3 DPRXP5 RP11-227D13.2 SPECC1L RNF216 ZSCAN5C TRIM53AP ERCC6L2 DBX1 CTD-2561J22.3 TBC1D3P4 TSHZ3 RPL34P21 NEBL RP11-212P7.1 AC060834.2 RPL23A EGFR RP11-244H3.4 EXOC5P1 GSK3B LHFPL7 PHF5AP1
ACE2 FBXL4 FAM120A2P ZNF626 DDX10P2 RP11-700P18.2 TAS2R64P HELZ2 SCT THSD4 KRT18P38 FDPSP2 PKD2L2 DLGAP2 GCKR RP11-123C21.2 RP11-9J18.1 TEX14 NEURL1B RPS10P3 MAGEE2 PTEN RNF148 DDO TPTE2P3
SCO1 FRG1GP RICTOR ZBTB20 RAB5CP1 USP49 TNS1 ANKRD18CP PTP4A2P2 AC092718.1 CEP63 STRA8 RP11-726G23.12 RP11-395P16.1 ZNF318 ERVFRD-1 OR2R1P ZNF250 CCDC121 TENM4 SLC25A14P1 AC005255.5 SSTR2 SEPTIN10P1 TLK2P1
CTD-2132H18.5 ZNF280D ZNF638 ATP6V0A4 RP1-315G1.1 CCL3L1 CREB3L2 RP1-321E8.5 TRIM60P13 KRT18P46 ZSCAN5B RP11-292B8.2 AK4P6 ZFYVE9 KCTD8 NUCKS1P1 SETBP1 OTX2 CARD10 LLNLF-173C4.1 MED13L PSMC1P11 TNS3 WHR1B RP11-65B7.2
POM121L6P ST13P2 NF1 DCLK2 RP11-529F4.1 EXOC1 KRT16P3 TMEM245 APOOP5 KRT18P25 ATM KRT18P16 ATF4P3 ADAMTS5 ACTG1P10 RANBP2 ZNF723 MEIOB TBC1D5 LPGAT1 ACAP2 CCL3 CLOCK RAD51L3-RFFL FABP5P11
GDPD4 RBM46 TAF12 LRRC25 GCN1 CLPS SUCLG2P2 ZNF107 PRKCA PELI2 KRT18P65 ACY3 RESF1 LRRC8C IQCF3 ASXL1 POLR1A RP11-155G14.5 FZD4 CTNNA2 RP11-119F19.4 SMARCAL1 GPAT2 TRIM33 NLK
MANEAL RP11-50D9.1 CRTAP SLC38A6 PTCH1 IL2RA ZNF587B RP11-288C17.1 ABCB11 AC005822.1 CLECL1 RPL21P119 SEC31A NBPF25P TRIO CCL3L3 MAP3K2 L3HYPDH ABHD10 NBPF20 PDE10A DOCK5 CPT1A SIM2 KRT18P55
KLF17 RP11-456J20.1 SPATA1 ITPRIPL2 ANKRD20A8P PKD1L1 ZSCAN4 EZHIP ZMIZ1 ADGRD2 ZNF652 SUCNR1 HIPK2 USP34 TBX1 ATL3 PAGR1 ST13P18 CASZ1 GXYLT1P3 AL365202.1 RGR DDX60 BLTP1 SNX19
CYP4F11 SPATA6 APBB2 NUDT18 THAP8 GRIP1 IRS1 TUBBP2 KRT8P46 ART4 OR7A19P CDHR2 RP11-1396O13.2 CACNA2D1 LIN7A AC009065.1 DMXL2 CEP120 RP11-67P15.1 CTH AGFG2 ZNF792 KB-1592A4.16 CYCSP45 FAM120C

Transcription factor: ZHX3 (zinc fingers and homeoboxes 3)
